Organism: Caenorhabditis japonica
Source: WormBase anatomy annotations

Genes expressed here (1):
- Cjp-gcy-8 (Guanylate cyclase): WBPaper00046365

Structure: AFDR
Amphid finger cell, neuron associated with amphid sheath
Identifier: WBbt:0003991
Parent terms: is a lateral ganglion right neuron; is a AFD; is a head neuron; is a embryonic cell; part of amphid right sensillum
